Organism: Xenopus laevis
Source: Alliance of Genome Resources disease annotations
Evidence codes: IEA electronic annotation

Associated genes (7):
- cat.2.L (catalase, gene 2 L homeolog): marker via orthology, IEA based on CAT (Hsa)
- cat.2.S (catalase, gene 2 S homeolog): marker via orthology, IEA based on CAT (Hsa)
- cat.3.L (catalase, gene 3 L homeolog): marker via orthology, IEA based on CAT (Hsa)
- cat.3.S (catalase, gene 3 S homeolog): marker via orthology, IEA based on CAT (Hsa)
- cat.L (catalase, gene 1 L homeolog): marker via orthology, IEA based on CAT (Hsa)
- pecam1.L (platelet and endothelial cell adhesion molecule 1 L homeolog): marker via orthology, IEA based on PECAM1 (Hsa)
- pecam1.S (platelet and endothelial cell adhesion molecule 1 S homeolog): marker via orthology, IEA based on PECAM1 (Hsa)

Disease: chronic venous insufficiency
A venous insufficiency that is characterized by lower extremity swelling, hyperpigmentation, pruritus and venous ulceration caused by blood pooling in the veins.
Identifier: DOID:0050853
Synonyms: Chronic Venous Disease; Chronic Venous Insufficiencies
Parent terms: is a venous insufficiency
